Organism: Rattus norvegicus
Source: Rat Genome Database disease ontology annotations
Further genes annotated only to more specific terms: 401
Evidence codes: ISO sequence orthology

Genes annotated directly (13):
- Ercc2 (ERCC excision repair 2, TFIIH core complex helicase subunit): ISO from CTD PMID:17470448
- Apaf1 (apoptotic peptidase activating factor 1): ISO from CTD PMID:9753320
- Supv3l1 (Suv3 like RNA helicase): ISO from CTD PMID:19145458
- Irf6 (interferon regulatory factor 6): ISO from CTD PMID:17041601
- Sod2 (superoxide dismutase 2): ISO from CTD PMID:24494196
- Chuk (component of inhibitor of nuclear factor kappa B kinase complex): ISO from CTD PMID:10195895
- Tp63 (tumor protein p63): ISO from CTD PMID:10227294
- Ogt (O-linked N-acetylglucosamine (GlcNAc) transferase): ISO from ClinVar PMID:25741868
- Hccs (holocytochrome c synthase): ISO PMID:17033964
- Fgfr2 (fibroblast growth factor receptor 2): ISO from CTD PMID:10631169
- Gorab (golgin, RAB6-interacting): ISO from CTD PMID:18997784
- Zfp469 (zinc finger protein 469): ISO from CTD PMID:18452888
- Hr (HR, lysine demethylase and nuclear receptor corepressor): ISO PMID:9856480

Disease: Skin Abnormalities
Congenital structural abnormalities of the skin.
Identifier: DOID:9001946
Synonyms: Skin Abnormality
Parent terms: is a skin disease; is a Congenital Abnormalities
Child terms with annotated genes: xeroderma pigmentosum (14); Carney complex (2); Beare-Stevenson cutis gyrata syndrome (1); Barber-Say syndrome (1); poikiloderma with neutropenia (1); fetal encasement syndrome (1); restrictive dermopathy (4); CASGID syndrome (1); inflammatory poikiloderma with hair abnormalities and acral keratoses (1); contractures, pterygia, and spondylocarpotarsal fusion syndrome (4); prolidase deficiency (1); trichothiodystrophy (12); MLS syndrome (3); multiple benign circumferential skin creases on limbs (2); Bloch-Sulzberger syndrome (2); Ehlers-Danlos syndrome (46); blepharophimosis, ptosis, and epicanthus inversus syndrome (1); ichthyosis (77); ectodermal dysplasia (165); acrodermatitis (5); dyskeratosis congenita (26); epidermolysis bullosa (33); Rothmund-Thomson syndrome (2); pseudoxanthoma elasticum (14); Urban Schosser Spohn Syndrome (1); Skin/Hair/Eye Pigmentation, Variation In, 10 (1); Skin/Hair/Eye Pigmentation, Variation In, 3 (1); Skin/Hair/Eye Pigmentation, Variation In, 1 (3); Epithelial Squamous Dysplasia, Keratinizing Desquamative, of Urinary Tract (1); Port-Wine Stain (18); Skin/Hair/Eye Pigmentation, Variation In, 4 (1); Hyperkeratotic Cutaneous Capillary-Venous Malformations Associated with Cerebral Capillary Malformations (1); Skin/Hair/Eye Pigmentation, Variation In, 11 (1); SKIN/HAIR/EYE PIGMENTATION, VARIATION IN, 2 (1); Neurodevelopmental Disorder with Hypotonia, Dysmorphic Facies, and Skin Abnormalities (1); Skin/Hair/Eye Pigmentation, Variation In, 6 (1); Skin/Hair/Eye Pigmentation, Variation In, 5 (1); Anetoderma (2); Skin/Hair/Eye Pigmentation, Variation In, 8 (1); Keratosis Linearis with Ichthyosis Congenita and Sclerosing Keratoderma (1); Skin/Hair/Eye Pigmentation, Variation In, 7 (1); C1q Deficiency (3); Winter Shortland Temple Syndrome (1); Autoinflammation with Arthritis and Dyskeratosis (1); Multiple Self-healing Palmoplantar Carcinoma (1)
